# response to glucose

Organism: Mus musculus
Source: miEAA, miRPathDB GO Biological process mature

microRNAs (6):
- mmu-miR-151-3p
- mmu-miR-463-3p
- mmu-miR-378b
- mmu-miR-206-3p
- mmu-miR-1a-3p
- mmu-miR-33-5p
